Organism: Mus musculus
Source: miEAA, miRPathDB GO Biological process mature

microRNAs (11):
mmu-miR-135a-5p mmu-miR-135b-5p mmu-miR-151-3p mmu-miR-1905 mmu-miR-1936 mmu-miR-34b-3p mmu-miR-378a-3p mmu-miR-378b mmu-miR-3964 mmu-miR-463-3p mmu-miR-615-5p

microRNA set: secretion
